# MSapaaap

Organism: Caenorhabditis elegans
Source: Alliance of Genome Resources curated wild-type expression

Embryonic cell of pedigree MSapaaap.

Genes expressed here (3):
- hlh-1 (Myoblast determination protein 1 homolog): (Nematoda Life Stage, immunohistochemistry) PMID:2175254
- egl-18 (Putative transcription factor egl-18): (Nematoda Life Stage, in situ reporter) PMID:11532911
- elt-6 (Transcription factor elt-6): (Nematoda Life Stage, in situ reporter) PMID:11532911

Identifier: WBbt:0006306
Parent terms: is a body wall muscle cell from MS lineage; is a embryonic cell; is a DLL muscle
